Organism: Homo sapiens
Source: Gene Ontology annotations
Aspect: biological process
Evidence codes: IDA direct assay; ISS sequence or structural similarity; NAS non-traceable author statement

Genes annotated directly (5):
- CCN3 (cellular communication network factor 3): involved in, IDA PMID:12695522
- JUP (junction plakoglobin): involved in, ISS
- THBS1 (thrombospondin 1): involved in, NAS PMID:15094115
- THBS2 (thrombospondin 2): involved in, NAS PMID:15094115
- THBS4 (thrombospondin 4): involved in, IDA PMID:12952849; NAS PMID:12952849

Complexes and other annotated entities (3):
- Thrombospondin 1 complex: involved in, NAS PMID:15094115
- Thrombospondin 2 complex: involved in, NAS PMID:15094115
- Thrombospondin 4 complex: involved in, NAS PMID:12952849

GO term: endothelial cell-cell adhesion
The attachment of an endothelial cell to another endothelial cell via adhesion molecules.
Identifier: GO:0071603
Parent terms: is a epithelial cell-cell adhesion
